Gene list: Improved Glucose Tolerance MP:0005292
Species: Mus musculus
Database: Enrichr library MGI Mammalian Phenotype Level 4 2024
Set type: genes associated with a phenotype
Resource: http://www.informatics.jax.org/

Genes (282):
Kmt2d, Hoxa2, Tgfb1, Cidec, Foxo6, Pitpnc1, Inpp5k, Bcat2, Klf15, Septin5, Nsun7, Tmprss2, Tgfb1i1, Atp5po, Spice1, Rnf123, Sdc3, Hnf4a, C1qtnf5, Sertad2, Klhl32, Pnpla2, Mapk13, Rabgap1, Fads1,
Camkk2, Notch3, Fstl3, Krt8, Slitrk1, Gcgr, Rtbdn, Tgm6, Mogat2, Cibar1, Slc5a5, Kl, Scn4a, Alkal2, CCL13, Fabp5, Setx, Xaf1, Slc17a9, Mstn, Abhd11, Ahnak, Rcan2, Ccdc92, G0s2,
Zbtb20, Ncoa3, Mgme1, Mboat4, Rab11fip3, Ppp1r3b, Cxcr2, Atp8b1, Pdpr, Ghrl, Lrrc15, Abhd14a, H1f8, Col1a1, Ehf, Gast, Mpdz, Fgf23, Baat, Pgr, Actb, Camk2b, Robo4, Dspp, Txnip,
Ptprd, Sytl4, Epm2a, Zfp422, Stra6, Dact3, Atp1a3, C1qtnf7, Fam163a, Aasdhppt, Socs3, Mir184, Usp20, Creb3, Cyp17a1, Lpar1, Irgm1, Wdr11, Retn, Prg4, Hnrnpc, Pik3r1, Nos3, LINC01157, Tmem116,
Cers6, Npy6r, Atp5if1, Pskh1, Socs7, Epm2aip1, Elovl6, Crbn, Phf8, Bscl2, Mark3, Retnlb, Lmna, Mgll, Atf4, Gsk3a, Il2ra, Slc5a2, Pdzd2, Lnpep, Leprot, Adcy1, Acbd5, Plekha1, Hbs1l,
Cnot3, Mapk8, Gnao1, Pparg, Tuft1, Chrm3, Pdlim4, Cacna1b, Spp1, Nos2, Dnajc30, Pdk4, Hsd11b1, Ppargc1a, Rab11a, Iapp, Rapgef3, Loricrin, Tlr4, Phox2a, Me1, Snap25, Agpat2, Or4m1, Brd2,
Slc29a1, Akap5, Thra, Scn3a, Pcsk2, Cdc20, Nsun2, Cox4i2, Sra1, Stim1, Epb41l1, Tpo, Irx3, Ucp3, Per2, Ces1g, Mbd5, Arhgap17, Slc6a8, Zbtb22, Cbl, Gpat3, Zer1, Plin5, Crispld2,
Ppara, Sorbs1, Ccl26, Akt1, Prkar2b, Clcnka, Zfp217, Akap13, Slc27a5, Scd1, Stmn4, Pla2g1b, Abcd3, Emc10, Prkcd, Ctif, Dpp4, Wdr6, Rock2, Tg, Popdc1, Elp4, Cops7a, Inmt, Mtnr1b,
Ppm1l, Lrp6, Abcc9, Gal3st1, Csmd1, Slc13a5, Gdf3, Fastk, Dgat1, Rnf10, Pfn1, Slc5a1, Zfp467, Acot13, Adra2a, Mark2, Fbxo30, Ush1c, Stx16, Adipor2, Duoxa2, Pnmt, Gatm, Slc1a4, Dok1,
Mtfmt, Bub1b, Mir92b, Afap1l2, Adig, Gpr21, Grb14, Ucn3, Sik3, Lrrn3, Inppl1, Ubr7, Kcnb1, Cyp27a1, Igf2bp2, Tlr2, Scube3, Sdc1, Apmap, Cxcl14, Gpr82, Dcun1d3, Abhd6, Gcg, Angptl2,
Rbl1, Syce1, Elovl5, St3gal5, Bmp10, Osbpl11, Wdr13, Crebbp, Naa10, Lepr, Ptpn1, Fto, Sstr5, Peli1, Slc25a4, Rbpj, Sars1, Nfat5, Sgms2, F2rl1, Pask, Tcf7l2, D630045J12Rik, Oprm1, Jmjd8,
Ahsg, Ptpn11, Ap2a1, Gnas, Vapb, Ffar1, Adgra1
